# kinetochore organization (GO:0051383)

Organism: Drosophila melanogaster
Source: FlyEnrichr library GO Biological Process GeneRIF Predicted zscore
Set type: genes predicted for the term from their co-expression with genes already linked to it

Genes (16):
Marcal1, rig, Sas-4, Mcm10, elg1, Gem3, Klp67A, asl, sub, CycD, CoRest, phr6-4, aurA, CycA, dup, Grip71
